GO term: regulation of thalamus size
Species: Gallus gallus
Database: Gene Ontology annotations
Description: Any process that modulates the size of the thalamus. The thalamus is a part of the diencephalon that is composed of the dorsal thalamus and the ventral thalamus.
Identifier: GO:0090067
Parent terms: is a regulation of anatomical structure size
Aspect: biological process
Evidence codes: IEA electronic annotation

Genes annotated directly (1):
- SLC6A4 (solute carrier family 6 member 4): involved in, IEA
